GO term: condensed chromosome
Species: Aspergillus nidulans FGSC A4
Database: Gene Ontology annotations
Description: A highly compacted molecule of DNA and associated proteins resulting in a cytologically distinct structure.
Identifier: GO:0000793
Parent terms: is a chromosome
Child terms with annotated genes: condensed chromosome, centromeric region (48); condensed nuclear chromosome (8); Smc5-Smc6 complex (5)
Aspect: cellular component
Evidence codes: IBA biological aspect of ancestor; IEA electronic annotation

Genes annotated directly (3):
- ANIA_00326 (uncharacterized protein): is active in, IBA
- ANIA_05899 (condensin subunit SMC2): is active in, IBA | located in, IEA
- ANIA_08056 (condensin subunit YCG1): is active in, IBA

Further genes annotated to more specific terms (61):
ANIA_02768 ANIA_09467 spc25 ANIA_07048 nuf2 ANIA_04961 ANIA_03187 ANIA_01398 ANIA_02927 ANIA_09435 ANIA_04612 ANIA_05516 ANIA_01237 ANIA_02511 ANIA_08719 ANIA_06616 ANIA_03451 ANIA_03946 ANIA_08742 ANIA_01026 spt4 ANIA_06600 ANIA_00143 ndc80 hhtA
ANIA_02686 ANIA_10643 klpA nudE ANIA_00276 ANIA_04710 ANIA_03062 ANIA_03620 cdcA ANIA_01011 ANIA_09092 ANIA_00960 ANIA_00715 ANIA_04835 ANIA_02439 ANIA_01977 ANIA_10240 ANIA_06554 ANIA_03619 ANIA_04804 spc24 ANIA_11344 ANIA_03710 ANIA_03446 alpA
ANIA_05815 ANIA_02886 ANIA_00696 ANIA_08263 ANIA_05115 skpA bimG plkA ANIA_10415 hhoA ANIA_04996
